Organism: Homo sapiens
Source: DisGeNET, all sources
Class: Mental or Behavioral Dysfunction

Score 0.3 or more (6):
- DTNBP1 (dystrobrevin binding protein 1)
- HTR2A (5-hydroxytryptamine receptor 2A)
- SLC6A3 (solute carrier family 6 member 3)
- SLC18A2 (solute carrier family 18 member A2)
- TPH1 (tryptophan hydroxylase 1)
- MAOA (monoamine oxidase A)

Score below 0.1, mostly text-mined (6):
NR3C1, DBH, MAP6, RNF123, MIR106A, MIR126

Disease: Severe major depression with psychotic features
UMLS: C0270458
